Organism: Homo sapiens
Source: Enrichr library Rummagene transcription factors
Set type: gene sets mined from supplementary tables of open-access papers
Resource: https://rummagene.com/

Genes (14):
AGFG2, AP4M1, FBXO24, GAL3ST4, GIGYF1, GNB2, GPC2, MCM7, MOSPD3, PILRB, STAG3, TAF6, ZCWPW1, ZNF3

Gene set: PMC2742312-1479-7364-3-3-221-S3.PDF-159-ZNF3 ZNF3
Study: PMC2742312
